Organism: Danio rerio
Source: ZFIN single-gene phenotypes, by affected structure or process
Aspect: zebrafish anatomy

Genes whose perturbation gives this phenotype (11):
- ezh2 (enhancer of zeste 2 polycomb repressive complex 2 subunit): (decreased amount) ezh2<hu5670/hu5670> ZDB-PUB-160506-10; (anatomical region mislocalised) ezh2<hu5670/hu5670>; twu34Tg ZDB-PUB-160506-10
- tbx5a (T-box transcription factor 5a): (decreased size) tbx5a<m21/m21> ZDB-PUB-020913-3
- pdgfra (platelet-derived growth factor receptor, alpha polypeptide): (increased width) pdgfra<smh1300Gt/smh1300Gt> (TU) ZDB-PUB-170209-18; (decreased size) pdgfra<smh1300Gt/smh1300Gt> (TU) ZDB-PUB-170209-18
- mapk8a (mitogen-activated protein kinase 8a): (decreased length) mapk8a<n2/n2> (AB) ZDB-PUB-200519-3
- mef2cb (myocyte enhancer factor 2cb): (decreased volume) WT + MO2-mef2cb ZDB-PUB-120706-11
- smad4a (SMAD family member 4a): (decreased distribution) WT + MO6-smad4a ZDB-PUB-160802-5
- ltbp3 (latent transforming growth factor beta binding protein 3): (decreased length) WT + MO2-ltbp3 ZDB-PUB-110609-24
- smarcc1a (SWI/SNF related BAF chromatin remodeling complex subunit C1a): (spatial pattern) smarcc1a<sk29/sk29>; sd12Tg/sd12Tg ZDB-PUB-230422-49
- foxc1a (forkhead box C1a): (decreased size) foxc1a<nju19/nju19> ZDB-PUB-171123-5; (decreased distribution) foxc1a<nju19/nju19> ZDB-PUB-171123-5; (decreased amount) foxc1a<nju19/nju19> ZDB-PUB-171123-5
- rargb (retinoic acid receptor, gamma b): (mislocalised) WT + MO1-rargb ZDB-PUB-120928-22
- irx4a (iroquois homeobox 4a): (decreased size) WT + MO5-irx4a ZDB-PUB-090106-31

Phenotype: presumptive cardiac ventricle heart tube
Multi-tissue structure that is part of the heart tube and will become the cardiac ventricle.
Identifier: ZFA:0001719
Parent terms: is a anatomical entity; is a multi-tissue structure; part of heart tube
